# transmembrane-ephrin receptor activity (GO:0005005)

Organism: Mus musculus
Source: miEAA, GO Annotations indirect mature

microRNAs (56):
- mmu-miR-466i-3p
- mmu-miR-1b-5p
- mmu-miR-760-3p
- mmu-miR-466e-3p
- mmu-miR-362-3p
- mmu-miR-17-5p
- mmu-miR-377-3p
- mmu-miR-466c-3p
- mmu-miR-27a-3p
- mmu-miR-297b-3p
- mmu-miR-882
- mmu-miR-599
- mmu-miR-3064-5p
- mmu-miR-27b-3p
- mmu-miR-743b-3p
- mmu-miR-3085-3p
- mmu-miR-673-5p
- mmu-miR-34b-5p
- mmu-miR-495-3p
- mmu-let-7b-5p
- mmu-miR-541-5p
- mmu-miR-326-3p
- mmu-miR-466b-3p
- mmu-miR-466p-3p
- mmu-miR-466k
- mmu-miR-743a-3p
- mmu-miR-466m-3p
- mmu-miR-466a-3p
- mmu-miR-142a-5p
- mmu-miR-872-5p
- mmu-miR-149-5p
- mmu-miR-466l-5p
- mmu-miR-452-3p
- mmu-miR-26a-5p
- mmu-miR-467g
- mmu-miR-466d-3p
- mmu-miR-3473a
- mmu-miR-335-3p
- mmu-miR-694
- mmu-miR-466i-5p
- mmu-miR-340-5p
- mmu-miR-30e-5p
- mmu-miR-1192
- mmu-miR-330-5p
- mmu-miR-466o-3p
- mmu-miR-3065-5p
- mmu-miR-466f-3p
- mmu-miR-672-5p
- mmu-miR-7b-5p
- mmu-miR-1970
- mmu-miR-185-5p
- mmu-miR-466d-5p
- mmu-miR-329-3p
- mmu-miR-181a-5p
- mmu-miR-668-3p
- mmu-miR-204-5p
